Gene set: BL4869 (PCM1)
Species: Homo sapiens
Database: Harmonizome dataset NURSA Protein Complexes
Set type: protein complex
Association: protein-protein complex associations by identification of protein in complex recovered using IP-MS
Measurement: protein complex by immuno-precipitation followed by mass spectrometry

Genes (158):
ACTB, ACTC1, ACTL6A, ACTN4, AHNAK, ALDOA, ANXA2, API5, CALR, CAMK2B, CAPRIN1, CCAR1, CCAR2, CCDC6, CCT2, CCT3, CCT7, CCT8, CEP131, CEP170, CFAP36, CKAP5, CNOT1, CNOT12, COPZ1,
CST4, CSTA, DARS1, DCD, DCTD, DDX17, DDX19A, DDX3X, DDX5, DIDO1, DNAJA1, DNM2, DSP, EEF1A1, EEF1A2, EEF1G, EFTUD2, ENO1, EPRS1, EXOSC8, FBXO45, FEN1, FUBP1, GABRG3, GAPDH,
GCN1, GDA, HCFC1, HDAC1, HNRNPA2B1, HNRNPK, HNRNPM, HNRNPU, HSP90AA1, HSP90AB1, HSP90B1, HSPA1B, HSPA5, HSPA8, HSPB1, HSPD1, INTS1, INTS10, INTS3, INTS4, INTS5, INTS6, INTS7, KARS1, KIF23,
KIFC1, KPNA2, LACRT, LCN1, LMNA, LTF, LYZ, MACF1, MARS1, MATR3, MDC1, MYCBP2, NUCLEOLIN, NUMA1, OPTN, PCBP1, PCBP2, PCM1, PDCD10, PDIA6, PFN1, PGK1, POLR2A, PPIB, PRH2,
PRPF19, PRPF8, PSME3, PTBP1, PUF60, RACGAP1, RAE1, RAP1GAP, RARS1, RASA1, RBM15, RCN1, RESF1, RHBG, RIF1, RPL11, RPL14, RPL23A, RPL5, RPL7A, RPLP0, RPLP1, RPLP2, RPS27A, RUVBL1,
RUVBL2, S100A9, SCAF8, SEC16A, SEPTIN2, SEPTIN7, SEPTIN9, SET, SFPQ, SKP1, SPICE1, SPSB2, SRP14, STAT3, TARDBP, TBL1XR1, TPR, TRIM28, TRIP13, TUBA1B, TUBA3E, TUBB, TUBB3, TUBB4B, TUBB6,
U2AF1, U2AF2, VIM, WDR5, WNK1, XPO1, YWHAE, ZMYND8
